# mmu-miR-188-5p

Organism: Mus musculus
Source: RegNetwork

Targets (228):
Wdr45, Phactr2, Mapk8ip2, Zc3hc1, Adcy9, Lrrtm3, Slc7a7, Ccl7, Usp18, Ccdc70, Magi1, Jarid2, Ptpn2, Limch1, Gm5134, Cdc50a, Tbx22, Triap1, Dennd5a, Basp1, Pcmt1, Lpin1, Trak2, Syncrip, Borcs6,
Adamts4, Cdh20, Ybx2, Usp28, Hycc1, Zdhhc5, Nrxn2, Senp3, Slc38a6, Rsrc2, Golm2, Igf2bp2, Gucd1, Dlg5, Clip3, Pgrmc2, Eif4e2, Hao1, Trip12, Phldb1, Rictor, Mll2, Psd3, Slitrk4, Mboat2,
Slc16a11, Cxxc5, Efna1, Lcn10, Kmt2c, Pten, Melk, Otc, Tomm70a, Crtc2, Eef1g, Optc, Mtif3, Atxn1, Fam117b, Sertad3, Ifrd2, Btk, Zfp185, Hdac9, Il17rd, Slc35b1, Mex3c, Atf6b, Stat6,
Syde1, Nckap1l, Cnih1, Slc12a2, Stk32b, St6galnac6, Tmod2, Notch3, Rc3h2, Mamdc2, Ilk, Plch1, Mphosph6, Dedd, Zfp91, Zfp654, Hmgxb3, Nhsl2, Rpp25l, Fbln7, Npas3, Hoxc8, Elovl6, Cdh8, Cyrib,
Hhex, Srsf7, Bbc3, H13, Gfpt2, Upf2, Ergic1, Snn, Rap2c, Mbtd1, Defb4, Stac2, Nudt16l1, Psmd7, Prep, Dtx2, Kin, C330018D20Rik, Vdac1, Fbxo11, Ddx3x, 4930550C14Rik, Rab9, Ca1, Tmem164,
Gm9949, Zdhhc17, Mta2, Ca11, Ifit2, Phc3, Ahnak, Glra2, Twf2, Cldn19, Fndc5, Efnb2, Exoc4, Hoxd8, Nbea, Lrrc57, Zfp68, Rnf185, Sult1c2, Plxdc2, Rspo3, Kif1b, Abhd17b, Il13ra1, Cytip,
Dlc1, Eif4a1, Rnf111, Mex3a, Esrra, Nfatc4, Mefv, Haus4, Tmem39a, Ptprr, Nagpa, Naa40, Fnip1, Rab14, Lpar1, Hnrnpa2b1, Sptb, Pdik1l, Zfp282, Pwwp4b, Fcamr, Ccar2, Luzp1, Nxt2, Tmem167b,
Lrrk2, H3f3b, Lin28b, Rxrb, Srpra, Gabarap, Klhl13, Cdh7, Bcl11b, Srcap, Slc8a1, Enox2, Mgat3, Chtf8, Hcfc1r1, Rps6kb1, Cpne8, Spmip6, Wipf1, Map2k4, Sos1, Adamts6, Cnot3, Kdm4a, Tslp,
Gbx2, Tmem41a, Epc2, Med23, Castor1, Zfhx4, Mbnl2, Mafb, Ephb6, Tsc22d4, Ilf3, Phf3, Onecut1, Rras2, Emd, Fcgr2b, Gjb1, Wdr72, Chuk, Fubp3, Tagln2, Cops6, Esr1, Akap8, Armcx1,
Axl, Ap1s3, P4hb
